# protein poly-ADP-ribosylation

Organism: Bos taurus
Source: Gene Ontology annotations
Aspect: biological process
Evidence codes: IEA electronic annotation; ISS sequence or structural similarity

The transfer of multiple ADP-ribose residues from NAD to a protein amino acid, forming a poly(ADP-ribose) chain.

Genes annotated directly (4):
- PARP1 (poly(ADP-ribose) polymerase 1): involved in, IEA; ISS
- PARP10 (poly(ADP-ribose) polymerase family member 10): involved in, IEA
- PARP2 (poly(ADP-ribose) polymerase 2): involved in, IEA
- TNKS2 (tankyrase 2): involved in, IEA

Identifier: GO:0070212
Synonyms: addition of poly-ADP-ribose to protein; poly(ADP-ribose) addition to protein; protein amino acid poly-ADP-ribosylation; protein poly(ADP-ribose) synthesis
Parent terms: is a post-translational protein modification
